Organism: Homo sapiens
Source: Gene Ontology annotations
Aspect: biological process
Evidence codes: IEA electronic annotation

Genes annotated directly (2):
- NGFR (nerve growth factor receptor): involved in, IEA
- NKX3-1 (NK3 homeobox 1): involved in, IEA

Further genes annotated to more specific terms (7):
- ACVRL1 (activin A receptor like type 1)
- BMPR1A (bone morphogenetic protein receptor type 1A)
- DLL4 (delta like canonical Notch ligand 4)
- ENG (endoglin)
- HEY1 (hes related family bHLH transcription factor with YRPW motif 1)
- HEY2 (hes related family bHLH transcription factor with YRPW motif 2)
- RBPJ (recombination signal binding protein for immunoglobulin kappa J region)

GO term: dorsal aorta development
The progression of the dorsal aorta over time, from its initial formation to the mature structure. The dorsal aorta is a blood vessel in a single-pass circulatory system that carries oxygenated blood from the gills to the rest of the body. In a single-pass circulatory system blood passes once through the heart to supply the body once.
Identifier: GO:0035907
Parent terms: is a aorta development
Child terms with annotated genes: dorsal aorta morphogenesis (7)
